# 46,XY gonadal dysgenesis with minifascicular neuropathy

Organism: Mus musculus
Source: Alliance of Genome Resources disease annotations
Evidence codes: IEA electronic annotation

A gonadal dysgenesis that characterized by minifascicular neuropathy and that has material basis in mutation in the desert hedgehog gene (DHH).

Associated genes (1):
- Dhh (desert hedgehog): implicated via orthology, IEA based on DHH (Hsa)

Identifier: DOID:0051055
Synonyms: 46,XY Partial Gonadal Dysgenesis, with Minifascicular Neuropathy; GDMN
Parent terms: is a polyneuropathy; is a 46,XY complete gonadal dysgenesis
